HIST1H2BL
Homo sapiens, Harmonizome dataset NURSA Protein-Protein Interactions

histone cluster 1, H2bl. Histones are basic nuclear proteins that are responsible for the nucleosome structure of the chromosomal fiber in eukaryotes. Two molecules of each of the four core histones (H2A, H2B, H3, and H4) form an octamer, around which approximately 146 bp of DNA is wrapped in repeating units, called nucleosomes. The linker histone, H1, interacts with linker DNA between nucleosomes and functions in the compaction of chromatin into higher order structures. This gene is intronless and encodes a member of the histone H2B family. Transcripts from this gene lack polyA tails but instead contain a palindromic termination element. This gene is found in the small histone gene cluster on chromosome 6p22-p21.3. [provided by RefSeq, Jul 2008] (NCBI Entrez Gene Database, 8340)

Link: http://www.ncbi.nlm.nih.gov/gene/8340
Set type: interacting protein
Association: protein-protein associations by co-occurrence of proteins in complexes recovered using IP-MS
Measurement: protein complex by immuno-precipitation followed by mass spectrometry

Genes (10):
MYL12B, ERH, EXOSC3, NFYA, RAB37, H4C1, GSTM3, H2AC12, CBR1, GPATCH4
